GONADAL DISEASE
Homo sapiens, Enrichr library Jensen DISEASES Experimental 2025

Set type: genes associated with a disease
Resource: http://diseases.jensenlab.org/

Genes (390):
AARSD1, AASS, ABHD8, ACKR3, ACOXL, ADAM15, AHCY, AIFM3, ANKLE1, ANO8, AOPEP, APELA, ARHGAP27, ARHGEF18, ARHGEF5, ARL14EP, ARL17A, ASIP, ATF7IP, ATG14, B4GAT1, BABAM1, BAK1, BCL2L11, BDH2,
BGLAP, BICD1, BMERB1, BMPR1B, BNC2, BRCA1, BRCA2, BRIP1, BRMS1, C12orf43, C21orf58, C2orf68, CATSPER3, CCDC88C, CD248, CD274, CDCA8, CDH10, CDK2, CDKL2, CDKN2A, CDKN2B, CENPE, CETN1, CFAP300,
CHMP4C, CKS1B, CLASP1, CLCNKA, CLCNKB, CLPTM1L, CLSTN1, CLUL1, CNEP1R1, CNIH2, CNOT2, COL17A1, COMMD7, COX11, CRKL, CTSB, DAZL, DCST1, DCST2, DDA1, DDX52, DENND1A, DGKA, DGLUCY, DIS3L,
DMRT1, DMRT3, DNAJC1, DNALI1, DNASE1L1, DNMT3B, DRC11, EFCAB8, EFNA3, EFNA4, EIF2S2, EMD, ENOSF1, EPHA10, ERBB3, ERBB4, ESYT1, ESYT2, EVX2, FA2H, FAM131C, FAM53B, FBXO34, FDFT1, FIGN,
FLAD1, FLNA, FRY, FSHB, FSHR, G3BP2, GAB2, GATA4, GATAD2A, GGCX, GINM1, GK5, GLG1, GLIPR1, GLMP, GMFG, GNL2, GPR160, GPR68, GSPT1, GTF2A1L, GTPBP3, HEATR3, HLF, HMGA2,
HNF1A, HNF1B, HOXD1, HOXD10, HOXD11, HOXD12, HOXD13, HOXD3, HOXD4, HOXD8, HOXD9, HPGDS, HSF5, HSPB7, HTR3A, IFI35, IFNL1, IFNL2, IFNL3, IKZF4, IL1RN, IL5, IMPA1, INCENP, INSR,
INTS2, IRF1, ITPR3, JAZF1, KANK1, KATNA1, KAZN, KCNA4, KCNAB1, KCTD21, KITLG, KLC2, KRR1, LAMA3, LATS1, LCTL, LENEP, LHCGR, LHPP, LHX2, LMNA, LRFN1, LRRC37A2, LRRC74B, LSS,
LZTR1, MAD1L1, MAP2K1, MAPRE1, MARF1, MAT2A, MAU2, MBD3L3, MCM3AP, MLKL, MLLT10, MPV17L, MRM2, MRPL34, MRPS22, MTAP, MTMR4, MTX2, MYADM, MYC, MYL6, MYL6B, MYO9B, MYRFL, N4BP2L1,
N4BP2L2, NACA2, NCAPG2, NCCRP1, NCOA2, NDFIP1, NDUFA13, NEDD4, NEIL2, NLRP12, NNMT, NOBOX, NPAS4, NPIPA5, NR2F6, NSF, NUP43, OASL, OCEL1, ODAPH, OPN1MW2, OPN1MW3, OR2A1, P2RX6, PA2G4,
PACS1, PAIP2B, PAK4, PAQR6, PAX8, PBXIP1, PCBD2, PCMT1, PCNT, PDCD1LG2, PDE8A, PHC3, PIK3CD, PITX1, PKNOX2, PLBD1, PLEKHH2, PLEKHM1, PLGRKT, PLVAP, PMEL, PMF1, PMVK, PRDM14, PRKCG,
PRR23C, PRTG, PSD4, PTGES3L, PTGES3L-AARSD1, PTPRZ1, PYGO1, PYGO2, PYM1, RAB1B, RAB5B, RAD50, RALY, RCHY1, RESF1, RFTN1, RFWD3, RIN1, RLN1, RND2, RNF181, RPL10, RPL27, RPL4, RPL41,
RPS26, RSL1D1, RSPO1, RUNDC1, SAMD7, SCGB1D1, SCGB2A1, SEC62, SEMA4A, SEPTIN4, SFTPB, SH3PXD2A, SHC1, SKAP1, SLC10A5, SLC22A5, SLC25A33, SLC25A44, SLC28A1, SLC29A2, SLC6A18, SLC6A19, SLC6A3, SLC7A4, SLC9B2,
SLK, SMARCAD1, SMARCC2, SMG5, SNAP29, SNAPC5, SNIP1, SNX16, SPATC1L, SPEN, SPPL3, SPRY4, SRARP, SSR3, STN1, STXBP4, SUGCT, SUGP1, SUOX, SYCN, TAX1BP1, TBPL2, TENT4B, TERT, TET2,
TEX14, TEX28, TFCP2L1, TFDP2, THADA, THAP6, THAP7, TIPARP, TIPIN, TKTL1, TMCO1, TMEM150A, TMEM151A, TMEM192, TMEM201, TMEM218, TMEM79, TOX3, TPCN2, TPK1, TRIM60, TRIM61, TRIML2, TSSK6, TTC28,
TXNDC11, TYMS, UCK2, UNC5C, USE1, USHBP1, USP35, USP39, VAMP5, VAMP8, VAT1, VHLL, WAC, WNT3, YAP1, YBEY, YES1, YIF1A, ZAR1L, ZBTB16, ZBTB17, ZBTB7B, ZC3H10, ZC3H18, ZC3H7A,
ZFAND1, ZFP42, ZFP64, ZFPM1, ZNF208, ZNF254, ZNF257, ZNF469, ZNF557, ZNF638, ZNF676, ZNF726, ZNF728, ZNF730, ZWILCH
